Organism: Xenopus tropicalis
Source: Gene Ontology annotations
Aspect: biological process
Evidence codes: IBA biological aspect of ancestor; IEA electronic annotation

Genes annotated directly (3):
- clcf1 (cardiotrophin like cytokine factor 1): acts upstream of or within, IEA
- cntf (ciliary neurotrophic factor): acts upstream of or within, IEA
- cntfr (ciliary neurotrophic factor receptor): involved in, IBA

GO term: ciliary neurotrophic factor-mediated signaling pathway
The series of molecular signals initiated by the binding of a ciliary neurotrophic factor (CNTF) to its receptor on the surface of a target cell, and ending with the regulation of a downstream cellular process, e.g. transcription.
Identifier: GO:0070120
Synonyms: ciliary neurotrophic factor-mediated signalling pathway; CNTF-mediated signaling pathway
Parent terms: is a cytokine-mediated signaling pathway
